Organism: Homo sapiens
Source: miEAA, NPInter mature

microRNAs (1):
- hsa-miR-106a-3p

microRNA set: RP11-540A21.2
